MYSM1 (Myb like, SWIRM and MPN domains 1)
Homo sapiens, ChEA3 tissue library, hematopoietic

Content: genes co-expressed with the factor in samples of this tissue

Co-expressed genes (300):
UGT1A12P, RP11-1081M5.3, AC114814.2, KRT18P52, AP001331.1, RP11-45M22.4, RP11-123C21.3, ABHD14A-ACY1, ADCYAP1, KRT18P37, ZNF558, WDR43, RP11-203I16.7, DISC1, DAPK3, OR9H1, DHX35, LL0XNC01-240C2.1, CRHBP, FKTN, RP3-366N23.4, OR51V1, SETBP1, OGT, REC8,
UBR5, RP11-528A10.1, ARL15, KLHL11, ACOT6, CBX1P5, ZKSCAN8, MAST4, ACY1, TMEM185B, SCML1, ISCA1P6, AFG2B, SNX19, ZDHHC14, PARP15, ATXN7L2, BEND3P3, ATXN7L3B, PNN, FOXJ3, RFESDP1, H2BW2, CTC-260E6.9, MTPN,
SLC9C2, OR9G3P, OR4E2, SRSF5, GABRB2, DIXDC1, SP1, PTP4A2P2, GTF2IP14, PRR14, RAI2, ALG1L6P, DDX17, TMPPE, RP11-311B14.1, HMGB1P24, SCAMP3, MTND2P30, RP11-402J7.2, GTF2IP5, DMXL1, STAG3L1, AR, ACAP2, FAM193B,
ANAPC4, MT-ND6, ITPRID2, OSTCP2, GLYATL1, SMCHD1, BICRAL, AIG1P1, MORF4L1P7, SF1, AC027124.2, SUDS3, NUFIP2, RGS2, GATAD2B, C1QTNF3, BLOC1S6, HNRNPH3, DHX38, RP11-507K13.6, BMS1P22, USP33, RP13-93L13.1, RP11-797H7.1, RP11-435F17.3,
ANKRD62P1, PRDM10, CD80, YJEFN3, CNST, TEX56P, RP11-392O18.2, RP11-252A24.2, MTRNR2L12, AC092638.2, HMGN1, OR52H2P, WIPF1, MTCO3P2, WASH5P, SLC17A5, MOSMO, H3-3A, CLPSL2, VN1R35P, LEPROT, RP11-386I14.3, PPTC7, COX6CP17, SLC35A5,
AP000769.1, RP11-24C14.1, PRPF38B, SHLD2, PLET1, ODF1, DDX3X, MTRNR2L1, PTAR1, ATP2B1, CRYBB2P1, KTN1, MTND5P5, LENG8, SRRM2, UHMK1, TRA2B, PKMP3, AMELX, UBE2J2, IFNW1, GOLGA4, CCDC6, CXADRP3, GPAT4,
P2RX7, GSK3B, SCAMP5, RP11-55K22.2, MUC6, MTND4P23, WDR41, GRK4, GSTA9P, DUSP8P5, CLCN1, CCNL1, FOLH1, MACF1, NOD1, ARCN1, AC026150.6, RP11-144O23.22, RP11-810K23.9, SNRNP48, RASAL3, PTBP3, RP5-1173P7.1, KCTD13, RPS15AP34,
PPIG, TPT1, WDR11, AHSA2P, PAIP2, LNPEP, FAM241A, HNRNPU, OFD1P17, UBE2FP2, RP11-22B10.3, FRMD4A, RNF139, RPS23P6, MT-ATP8, SLC6A6, RP11-179G8.1, GTF2I, NPNT, SFT2D2, RPL22, RP11-1149M3.2, TBC1D8B, HNRNPD, SERTAD2,
HMGB3P2, SFPQ, PPIAP2, RP13-210D15.9, MTND2P4, BBS9, HNRNPA3, SPINK7, OR1L1, REXO1, RP11-452J6.2, ATP2C1, CREBZF, MAML1, RP1-27C22.1, FSTL4, KLK4, ATP9B, RP11-861E21.3, GRB14, ST6GALNAC5, RP11-512G4.1, KLK3, RBM25, ARRDC3,
FAM91A1, RP11-274B21.1, IGSF11, ESCO1, AC231657.1, RP3-329A5.1, GDAP2, SMG1, MSL2, GOLGB1, SETP22, ARMC8, RPL26P34, RP11-974F13.5, MTND5P25, FSIP2, RP11-355K23B.1, SLC36A4, CEP68, PCDHA13, OR11J5P, RP11-294C11.11, RP11-1J11.1, MTND3P19, VCL,
DNAJC13, PRRC2C, DOCK8, OR4F13P, MTCO1P28, PCM1, ZNF519P2, RP4-816N1.8, RP11-210N13.1, MEGF6, RALGAPB, DDX39B, RP11-272L13.4, RP11-274J2.1, PBX2, PLAC8, TAS2R6P, RP11-810K23.7, MIB1, PDCD1LG2, NEUROD4, CPNE4, CCNI, TRGJP, MTAPP2,
KIF5B, HSPD1P11, RP11-386M24.5, ANP32A, MAP7, USP19, CTD-2122P11.1, MAPK8IP3, BRD2, FBRS, TWNK, FNBP4, RAD21, MTND5P1, RP11-106M3.2, CDK12, DEK, RP11-512N21.1, TIGD3, TGM5, CTC-471F3.5, RP11-487E1.2, AFF1, UGT1A3, POM121L1P
